# PP-242

Organism: Homo sapiens
Source: DSigDB
Evidence: kinase inhibitor profiling, Kinome Scan panel

Targets (121):
- DAPK3 (death associated protein kinase 3): Kd 41.0 nM
- GRK1 (G protein-coupled receptor kinase 1): Kd 930.0 nM
- HIPK3 (homeodomain interacting protein kinase 3): Kd 130.0 nM
- YES1 (YES proto-oncogene 1, Src family tyrosine kinase): Kd 160.0 nM
- EPHA1 (EPH receptor A1): Kd 99.0 nM
- EPHA6 (EPH receptor A6): Kd 210.0 nM
- JAK3 (Janus kinase 3): Kd 86.0 nM
- PRKCE (protein kinase C epsilon): Kd 9.0 nM
- TAOK3 (TAO kinase 3): Kd 490.0 nM
- TGFBR1 (transforming growth factor beta receptor 1): Kd 100.0 nM
- FGR (FGR proto-oncogene, Src family tyrosine kinase): Kd 160.0 nM
- STK32A (serine/threonine kinase 32A): Kd 690.0 nM
- DAPK2 (death associated protein kinase 2): Kd 94.0 nM
- SLK (STE20 like kinase): Kd 84.0 nM
- MINK1 (misshapen like kinase 1): Kd 180.0 nM
- MYO3A (myosin IIIA): Kd 830.0 nM
- DMPK (DM1 protein kinase): Kd 140.0 nM
- EPHA8 (EPH receptor A8): Kd 250.0 nM
- PRKG2 (protein kinase cGMP-dependent 2): Kd 520.0 nM
- MAP2K1 (mitogen-activated protein kinase kinase 1): Kd 51.0 nM
- PIM2 (Pim-2 proto-oncogene, serine/threonine kinase): Kd 240.0 nM
- ACVR2B (activin A receptor type 2B): Kd 7.6 nM
- PIK3C2G (phosphatidylinositol-4-phosphate 3-kinase catalytic subunit type 2 gamma): Kd 150.0 nM
- PHKG2 (phosphorylase kinase catalytic subunit gamma 2): Kd 760.0 nM
- TGFBR2 (transforming growth factor beta receptor 2): Kd 250.0 nM
- DAPK1 (death associated protein kinase 1): Kd 97.0 nM
- STK10 (serine/threonine kinase 10): Kd 77.0 nM
- PIP5K1C (phosphatidylinositol-4-phosphate 5-kinase type 1 gamma): Kd 18.0 nM
- RPS6KA4 (ribosomal protein S6 kinase A4): Kd 65.0 nM
- MAP4K2 (mitogen-activated protein kinase kinase kinase kinase 2): Kd 100.0 nM
- CSNK1D (casein kinase 1 delta): Kd 320.0 nM
- STK35 (serine/threonine kinase 35): Kd 500.0 nM
- FGFR3 (fibroblast growth factor receptor 3): Kd 770.0 nM; Kd 660.0 nM
- MKNK2 (MAPK interacting serine/threonine kinase 2): Kd 820.0 nM
- SRC (SRC proto-oncogene, non-receptor tyrosine kinase): Kd 220.0 nM
- ACVR1 (activin A receptor type 1): Kd 4.0 nM
- PIP4K2C (phosphatidylinositol-5-phosphate 4-kinase type 2 gamma): Kd 780.0 nM
- MAP3K19 (mitogen-activated protein kinase kinase kinase 19): Kd 5.1 nM
- BMX (BMX non-receptor tyrosine kinase): Kd 670.0 nM
- PIK3CB (phosphatidylinositol-4,5-bisphosphate 3-kinase catalytic subunit beta): Kd 120.0 nM
- IRAK3 (interleukin 1 receptor associated kinase 3): Kd 1000.0 nM
- CSNK1A1 (casein kinase 1 alpha 1): Kd 360.0 nM
- LCK (LCK proto-oncogene, Src family tyrosine kinase): Kd 200.0 nM
- PRKCH (protein kinase C eta): Kd 810.0 nM
- MELK (maternal embryonic leucine zipper kinase): Kd 170.0 nM
- PDGFRA (platelet derived growth factor receptor alpha): Kd 220.0 nM
- SIK2 (salt inducible kinase 2): Kd 520.0 nM
- RIPK2 (receptor interacting serine/threonine kinase 2): Kd 77.0 nM
- TESK1 (testis associated actin remodelling kinase 1): Kd 300.0 nM
- EPHA2 (EPH receptor A2): Kd 620.0 nM
- TTK (TTK protein kinase): Kd 630.0 nM
- MAP3K2 (mitogen-activated protein kinase kinase kinase 2): Kd 870.0 nM
- GAK (cyclin G associated kinase): Kd 320.0 nM
- HIPK1 (homeodomain interacting protein kinase 1): Kd 300.0 nM
- BRAF (B-Raf proto-oncogene, serine/threonine kinase): Kd 880.0 nM
- HIPK2 (homeodomain interacting protein kinase 2): Kd 350.0 nM
- MAP2K3 (mitogen-activated protein kinase kinase 3): Kd 92.0 nM
- CLK4 (CDC like kinase 4): Kd 800.0 nM
- PTK6 (protein tyrosine kinase 6): Kd 1000.0 nM
- JAK2 (Janus kinase 2): Kd 11.0 nM
- FGFR2 (fibroblast growth factor receptor 2): Kd 210.0 nM
- TAOK1 (TAO kinase 1): Kd 130.0 nM
- CSNK1E (casein kinase 1 epsilon): Kd 31.0 nM
- DDR1 (discoidin domain receptor tyrosine kinase 1): Kd 740.0 nM
- PDGFRB (platelet derived growth factor receptor beta): Kd 78.0 nM
- ACVR2A (activin A receptor type 2A): Kd 18.0 nM
- ACVRL1 (activin A receptor like type 1): Kd 2.9 nM
- BMPR1B (bone morphogenetic protein receptor type 1B): Kd 2.1 nM
- DCLK3 (doublecortin like kinase 3): Kd 820.0 nM
- RPS6KA6 (ribosomal protein S6 kinase A6): Kd 610.0 nM
- LYN (LYN proto-oncogene, Src family tyrosine kinase): Kd 560.0 nM
- MAP2K2 (mitogen-activated protein kinase kinase 2): Kd 210.0 nM
- FYN (FYN proto-oncogene, Src family tyrosine kinase): Kd 300.0 nM
- TNIK (TRAF2 and NCK interacting kinase): Kd 270.0 nM
- EPHA4 (EPH receptor A4): Kd 980.0 nM
- FLT3 (fms related receptor tyrosine kinase 3): Kd 560.0 nM; Kd 630.0 nM
- BRSK1 (BR serine/threonine kinase 1): Kd 14.0 nM
- BMPR1A (bone morphogenetic protein receptor type 1A): Kd 64.0 nM
- MAP2K4 (mitogen-activated protein kinase kinase 4): Kd 810.0 nM
- PI4KB (phosphatidylinositol 4-kinase beta): Kd 940.0 nM
- JAK1 (Janus kinase 1): Kd 300.0 nM
- KIT (KIT proto-oncogene, receptor tyrosine kinase): Kd 360.0 nM; Kd 290.0 nM; Kd 300.0 nM; Kd 260.0 nM
- MYLK (myosin light chain kinase): Kd 330.0 nM
- PIK3CA (phosphatidylinositol-4,5-bisphosphate 3-kinase catalytic subunit alpha): Kd 380.0 nM; Kd 180.0 nM; Kd 190.0 nM; Kd 440.0 nM
- LRRK2 (leucine rich repeat kinase 2): Kd 290.0 nM
- CSNK2A2 (casein kinase 2 alpha 2): Kd 940.0 nM
- ERBB3 (erb-b2 receptor tyrosine kinase 3): Kd 120.0 nM
- DSTYK (dual serine/threonine and tyrosine protein kinase): Kd 510.0 nM
- BLK (BLK proto-oncogene, Src family tyrosine kinase): Kd 240.0 nM
- CLK2 (CDC like kinase 2): Kd 1000.0 nM
- EPHB2 (EPH receptor B2): Kd 560.0 nM
- BMPR2 (bone morphogenetic protein receptor type 2): Kd 89.0 nM
- SIK1 (salt inducible kinase 1): Kd 320.0 nM
- CLK1 (CDC like kinase 1): Kd 910.0 nM
- HCK (HCK proto-oncogene, Src family tyrosine kinase): Kd 190.0 nM
- NLK (nemo like kinase): Kd 480.0 nM
- PAK5 (p21 (RAC1) activated kinase 5): Kd 520.0 nM
- TAOK2 (TAO kinase 2): Kd 390.0 nM
- TNNI3K (TNNI3 interacting kinase): Kd 880.0 nM
- ABL1 (ABL proto-oncogene 1, non-receptor tyrosine kinase): Kd 58.0 nM; Kd 240.0 nM; Kd 1000.0 nM; Kd 350.0 nM
- MAP3K3 (mitogen-activated protein kinase kinase kinase 3): Kd 640.0 nM
- MTOR (mechanistic target of rapamycin kinase): Kd 3.0 nM
- PLK4 (polo like kinase 4): Kd 70.0 nM
- PAK4 (p21 (RAC1) activated kinase 4): Kd 1000.0 nM
- RIPK4 (receptor interacting serine/threonine kinase 4): Kd 290.0 nM
- PIK3C2B (phosphatidylinositol-4-phosphate 3-kinase catalytic subunit type 2 beta): Kd 220.0 nM
- MAP2K5 (mitogen-activated protein kinase kinase 5): Kd 7.3 nM
- EPHA3 (EPH receptor A3): Kd 390.0 nM
- ACVR1B (activin A receptor type 1B): Kd 58.0 nM
- RPS6KA3 (ribosomal protein S6 kinase A3): Kd 200.0 nM
- RET (ret proto-oncogene): Kd 4.8 nM; Kd 340.0 nM; Kd 350.0 nM; Kd 4.0 nM
- PIK3CG (phosphatidylinositol-4,5-bisphosphate 3-kinase catalytic subunit gamma): Kd 42.0 nM
- TXK (TXK tyrosine kinase): Kd 330.0 nM
- BRSK2 (BR serine/threonine kinase 2): Kd 42.0 nM
- FLT4 (fms related receptor tyrosine kinase 4): Kd 240.0 nM
- DYRK2 (dual specificity tyrosine phosphorylation regulated kinase 2): Kd 59.0 nM
- TYK2 (tyrosine kinase 2): Kd 280.0 nM
- FGFR1 (fibroblast growth factor receptor 1): Kd 570.0 nM
- EGFR (epidermal growth factor receptor): Kd 1000.0 nM; Kd 770.0 nM; Kd 660.0 nM; Kd 220.0 nM
- PIK3CD (phosphatidylinositol-4,5-bisphosphate 3-kinase catalytic subunit delta): Kd 31.0 nM
- FRK (fyn related Src family tyrosine kinase): Kd 570.0 nM
